Pleural Mesothelioma Malignant Advanced
Homo sapiens, Harmonizome dataset DisGeNET Gene-Disease Associations

Link: https://www.disgenet.org/browser/0/1/0/C0854889
Set type: disease
Association: gene-disease associations curated from genetic association studies
Measurement: genetic association by data aggregation from genome-wide association and other genetic association studies

Genes (7):
- ALOX12 (arachidonate 12-lipoxygenase, 12S type)
- ALOX15 (arachidonate 15-lipoxygenase)
- ALOX5 (arachidonate 5-lipoxygenase)
- DPP4 (dipeptidyl peptidase 4)
- LOX (lysyl oxidase)
- TIMM8A (translocase of inner mitochondrial membrane 8A)
- VEGFA (vascular endothelial growth factor A)
